Organism: Saccharomyces cerevisiae
Source: YeastCyc, ConsensusPathDB

Genes (3):
UGA1, UGA2, GAD1

Pathway: glutamate degradation to succinate
